Organism: Gallus gallus
Source: Gene Ontology annotations
Aspect: molecular function
Evidence codes: IBA biological aspect of ancestor; IEA electronic annotation; ISS sequence or structural similarity

Genes annotated directly (5):
- COX1: contributes to, IBA; IEA | enables, IEA
- MT-CO1: contributes to, IBA | enables, IEA; ISS
- MT-CO2: contributes to, IBA; IEA | enables, IEA; ISS
- MT-CO3: contributes to, IBA | enables, IEA; ISS
- SURF1: enables, IEA

GO term: cytochrome-c oxidase activity
Catalysis of the reaction: 4 Fe(II)-[cytochrome c] + O2 + 8 H+(in) = 4 Fe(III)-[cytochrome c] + 2 H2O + 4 H+(out).
Identifier: GO:0004129
Synonyms: cytochrome c oxidase activity
Parent terms: is a electron transfer activity; is a proton transmembrane transporter activity; is a oxidoreduction-driven active transmembrane transporter activity; is a oxidoreductase activity, acting on a heme group of donors; is a active monoatomic ion transmembrane transporter activity
